# HP_CONSTIPATION

Organism: Homo sapiens
Source: MSigDB 2026.2.Hs, Human Phenotype Ontology

Constipation. Infrequent or difficult evacuation of feces. [https://orcid.org/0000-0002-0736-9199]

Members (524):
ABCD1, ABL1, ACTG2, ADAT3, ADH1C, ADNP, AFF3, AFF4, AFG2A, AHDC1, ALAD, ALDOB, ALPL, AMN, AMOTL1, APC, APC2, AQP2, ARID2, ARNT2, ARSB, ARVCF, ASCC3, ASH1L, ATM,
ATN1, ATP1A2, ATP1A3, ATP6V1B1, ATP7A, ATRX, ATXN2, ATXN3, ATXN8OS, AVPR2, B2M, BAIAP2, BAZ1B, BCL10, BICRA, BIRC3, BMPR1A, BRAF, BRCA1, BRCA2, BUD23, CACNA1A, CACNA1C, CACNA1S, CAMK2B,
CAMTA1, CASR, CASZ1, CAVIN1, CCT3, CD96, CDC73, CDK13, CDKL5, CDKN1B, CDKN2B, CDON, CHCHD2, CHD8, CHEK2, CHMP1A, CHRM3, CHST14, CILK1, CISD2, CLCNKB, CLIP2, CLP1, CNBP, CNTNAP2,
COL1A1, COL5A1, COL5A2, COL7A1, COMT, COQ2, CPOX, CREBBP, CRIPTO, CRNKL1, CSNK2A1, CTCF, CTNS, CTSH, CUBN, DACT1, DCPS, DDC, DDHD2, DDOST, DEAF1, DES, DHCR7, DHPS, DHRSX,
DISP1, DLL1, DLST, DMPK, DNAJC13, DNAJC30, DNAJC6, DNM1, DNMT3A, DOT1L, DPF2, DSE, DUOX2, DUOXA2, DYRK1A, ECE1, EDA, EDN3, EDNRB, EHMT1, EIF4A2, EIF4G1, EIF4H, EIF5A, ELF4,
ELN, ELP1, EP300, EPAS1, EPCAM, EPG5, ERBB2, ERBB3, EXT2, FAR1, FBXO11, FBXO28, FBXW7, FDFT1, FDXR, FEM1B, FGF12, FGF13, FGF8, FGFR1, FH, FKBP6, FLI1, FLNA, FOXA2,
FOXE1, FOXG1, FOXH1, FOXP1, FRMD5, GABRA3, GABRD, GALNT2, GAS1, GATAD2B, GBA1, GDNF, GGT1, GIGYF2, GJC2, GLI2, GNB2, GP1BB, GRB10, GRIA1, GRIN1, GTF2I, GTF2IRD1, GTF2IRD2, GTF3C3,
H1-4, H3-3A, H3-3B, H4C5, HCRT, HERC2, HESX1, HEXB, HIRA, HIVEP2, HLA-DQB1, HLA-DRB1, HMBS, HNRNPH2, HNRNPK, HOXA13, HPSE2, HS2ST1, HSPG2, HTRA2, IGBP1, IGHMBP2, IPO8, ITPR3, IYD,
JMJD1C, JPH1, KCNAB2, KCNH1, KCNJ1, KCNJ18, KCNK3, KDM1A, KDM2B, KDM6B, KIF1B, KIT, KLHL20, KMT2A, KMT2B, KMT5B, KRAS, LAMA3, LAMB3, LAMC2, LBX1, LHX3, LHX4, LIMK1, LMNB1,
LMNB2, LMX1B, LRIG2, LRRC7, LRRK2, LUZP1, MADD, MAGEL2, MALT1, MAP2K1, MAP2K2, MAPT, MARK2, MARS2, MAX, MBD5, MC2R, MDH2, MECP2, MED12, MED12L, MED13, MED25, MEFV, MEN1,
METTL27, MITF, MKRN3, MLH1, MLXIPL, MLYCD, MMP23B, MNX1, MOG, MOGS, MPV17, MRAP, MRPS34, MSH2, MSH6, MSL2, MSL3, MT-CO1, MT-CO2, MT-CO3, MT-ND1, MT-ND4, MT-ND5, MT-ND6, MT-TF,
MT-TH, MT-TL1, MT-TL2, MT-TQ, MT-TS1, MT-TS2, MT-TT, MT-TW, MUTYH, MYH11, MYO1H, NAA80, NAB2, NALCN, NCF1, NF1, NFIX, NGF, NGLY1, NKX2-1, NKX2-5, NNT, NODAL, NPAP1, NPAT,
NR4A2, NRTN, NRXN1, NSD1, NSD2, OCA2, OCRL, ODC1, OPA1, OTUD6B, OTX2, P2RY11, PACS1, PACSIN3, PAK2, PARK7, PAX8, PCCA, PCCB, PCGF2, PDGFRA, PDPN, PEX16, PHIP, PHOX2B,
PIGS, PIGV, PIK3CA, PINK1, PLA2G6, PLCB4, PLCH1, PMS1, PMS2, PODXL, POGZ, POLD1, POLE, POLG, POLG2, POLRMT, POR, PORCN, POU1F1, POU4F1, PPFIA3, PPM1D, PPOX, PPP1CB, PPP1R21,
PPP2R1A, PPP2R5C, PRDM16, PRKCZ, PRKG2, PRKN, PRNP, PROKR2, PROP1, PSMB8, PTCH1, PWAR1, PWRN1, RAB32, RAB3A, RAI1, RERE, RET, RFC2, RFX7, RHOBTB2, RMRP, RNU2-2, RNU4-2, RNU5B-1,
RNU6ATAC, RORA, RPS20, RREB1, RRM2B, RTN2, SALL1, SATB1, SCN10A, SCN11A, SCN2A, SCN9A, SCNN1A, SCNN1B, SCNN1G, SDHA, SDHAF2, SDHB, SDHC, SDHD, SEC24C, SEC61A1, SEMA3C, SEMA3D, SEMA4A,
SETD1A, SGSM3, SH2B1, SHH, SHQ1, SI, SIK3, SIN3A, SIX3, SKI, SLC12A1, SLC12A2, SLC12A3, SLC1A3, SLC25A11, SLC25A36, SLC25A4, SLC26A4, SLC2A1, SLC32A1, SLC38A3, SLC5A5, SLC6A3, SLC6A8, SLC9A6,
SMARCA2, SMC1A, SMO, SMPD1, SNCA, SNCAIP, SNORD115-1, SNORD116-1, SOX10, SOX17, SOX2, SOX3, SPART, SPEN, SPINK5, SPOP, SPOUT1, SPTBN1, SRCAP, SREBF1, STAG2, STAR, STAT3, STAT6, STIL,
STX1A, STXBP1, SUPT16H, SYNJ1, TAF1, TAF4, TANC2, TAOK1, TBCD, TBL1X, TBL2, TBP, TBX1, TCEAL1, TCF20, TCF4, TFE3, TG, TGFBR2, TGIF1, TH, THRA, TLK2, TM2D3, TMCO1,
TMEM127, TMEM270, TNFRSF1A, TNFSF4, TPO, TRA2B, TRIM8, TRIO, TSHB, TSHR, TSPOAP1, TTR, TWNK, TXNRD2, TYMP, UBE2A, UBE3A, UBE3B, UBE4B, UCHL1, UFC1, UFD1, UGP2, UNC80, UPF3B,
USP7, USP9X, VANGL1, VHL, VPS11, VPS13C, VPS35, VPS37D, VPS51, WAC, WARS2, WASF1, WDR26, WFS1, WSB2, YME1L1, ZEB2, ZFX, ZIC2, ZMIZ1, ZMYM3, ZNF292, ZNF365, ZSWIM6

Exact source: HP:0002019
